Gene set: PMC3698021-1476-4598-12-63-S5.xls-Clone Up Tumor down-GeneName
Species: Homo sapiens
Database: Enrichr library Rummagene signatures
Study: PMC3698021
Set type: gene sets mined from supplementary tables of open-access papers
Resource: https://rummagene.com/

Labelled up (220):
ABHD1 ADCY3 ADGRG1 AIF1L ALDH1L1 ALG3 AMD1 AQP1 ARHGEF4 ARHGEF7 ARMC8 ARMCX6 ASB6 ASH2L ASIC1 ATP6V1E1 ATP6V1E2 BCL11A BCL7A BICRAL BYSL CAMKV CBR3 CCNB1IP1 CCT7
CD207 CD59 CDC16 CEACAM19 CHRNB3 CHST3 CIAPIN1 CLYBL COL9A3 COMMD5 COX4I1 COX7A2L CRLF1 CUL4A DCUN1D2 DDX18 DENND2A DHX57 DLG3 DLL3 DLX4 DNAJC14 DNER DPF2 DPH7
DTNB DUSP22 DVL3 EFNB1 EGFR EIF3D EIF3K ELAVL1 ELF5 ELOB ERAS ERGIC2 ERICH5 F8A1 F8A2 F8A3 FAM50B FARSB FBL FBXO21 FGFBP3 FOLR1 FOXG1 FTCD GID8
GNG7 GOLGA7 HDAC5 HDDC2 IDH3B IL11RA ING4 ING5 ITGA9 ITGB1BP2 ITM2C JOSD1 JRK KCNJ14 KCNN4 KCTD14 KLF5 KLHL18 KLK10 KLK8 KRT9 LAMP1 LGALSL LHPP LIG4
LIN7B LRIG2 LRRC8D MAML1 MBP MIEF1 MOCOS MORN5 MTURN NAAA NDUFAF4 NEO1 NFYC NIPAL3 NLRX1 NPEPL1 NRG2 NRTN NTSR1 NUDT16 OBSCN OLA1 OR2W3 PALM2AKAP2 PCID2
PFDN2 PIGY POLR1C POPDC2 POPDC3 PPARA PPIE PRDM13 PRKCZ PRMT6 PRSS33 PTDSS1 PTPMT1 PTTG1IP PUM2 PUS1 PUS7 PYM1 PYROXD2 RAB39B RIMS3 RMND5A RNF170 RNF7 RPL14
RPL17 RPL21 RPL6 RPL7A RPRML RPS10 RPS15A RRS1 SCFD2 SF3B6 SFT2D3 SHC3 SIN3A SLC22A1 SLC2A8 SLC35F2 SLC35F3 SLC41A3 SNX16 SNX3 SOX8 SPSB2 SRF SRPRB SRSF8
ST7L STEAP3 STK24 STOML1 STOX2 STRBP SURF2 TBC1D14 TBC1D4 TEX261 TFAP2C TIMMDC1 TMEM109 TMEM167B TMX2 TMX4 TNFRSF21 TOP1MT TPD52L3 TRIM2 TRPC6 TSLIG1 TSN TTLL12 TUBAL3
TUBGCP3 UPF3A USP30 UTP25 UTP4 VKORC1 WRNIP1 XPA YIPF4 ZBTB5 ZDHHC13 ZFAND1 ZFAND5 ZFP41 ZFTRAF1 ZKSCAN2 ZNF212 ZNF462 ZNF7 ZSCAN25
